# tweak

Organism: Homo sapiens
Source: Harmonizome dataset GeneRIF Biological Term Annotations
Set type: biological term
Association: gene-biological term associations from literature-supported statements describing functions of genes
Measurement: association by literature curation

Genes (30):
- TNFRSF13C (TNF receptor superfamily member 13C)
- TNFSF13B (TNF superfamily member 13b)
- SELE (selectin E)
- NFKB1 (nuclear factor kappa B subunit 1)
- FADD (Fas associated via death domain)
- PPP2CA (protein phosphatase 2 catalytic subunit alpha)
- CXCL10 (C-X-C motif chemokine ligand 10)
- SOST (sclerostin)
- IL17A (interleukin 17A)
- TNF (tumor necrosis factor)
- CD40LG (CD40 ligand)
- CD163 (CD163 molecule)
- CCL2 (C-C motif chemokine ligand 2)
- AIFM1 (apoptosis inducing factor mitochondria associated 1)
- RAC1 (Rac family small GTPase 1)
- CASP8 (caspase 8)
- IL6 (interleukin 6)
- ICAM1 (intercellular adhesion molecule 1)
- TNFSF13 (TNF superfamily member 13)
- IL15 (interleukin 15)
- TNFRSF12A (TNF receptor superfamily member 12A)
- TNFSF12 (TNF superfamily member 12)
- TNFRSF17 (TNF receptor superfamily member 17)
- LYN (LYN proto-oncogene, Src family tyrosine kinase)
- RIPK1 (receptor interacting serine/threonine kinase 1)
- CXCL16 (C-X-C motif chemokine ligand 16)
- MMP3 (matrix metallopeptidase 3)
- PTX3 (pentraxin 3)
- CCL5 (C-C motif chemokine ligand 5)
- IL18 (interleukin 18)
